Gene set: phagolysosome membrane
Species: Homo sapiens
Database: Harmonizome dataset COMPARTMENTS Text-mining Protein Localization Evidence Scores
Description: The lipid bilayer surrounding a phagolysosome. (Gene Ontology, GO_0061474)
Set type: cellular component
Association: protein-cellular component associations from automated text-mining of biomedical literature
Measurement: association by text-mining

Genes (14):
- SYTL1 (synaptotagmin like 1)
- SLC11A1 (solute carrier family 11 member 1)
- CD1B (CD1b molecule)
- PLD1 (phospholipase D1)
- BPI (bactericidal permeability increasing protein)
- PLD2 (phospholipase D2)
- MPO (myeloperoxidase)
- RAB27A (RAB27A, member RAS oncogene family)
- CTSG (cathepsin G)
- CR1 (complement C3b/C4b receptor 1 (Knops blood group))
- CD63 (CD63 molecule)
- DECR1 (2,4-dienoyl-CoA reductase 1)
- LAMP1 (lysosome associated membrane protein 1)
- ITGAM (integrin subunit alpha M)
